Organism: Homo sapiens
Source: Probes & Drugs

Targets (13):
- ALDH1A1 (aldehyde dehydrogenase 1 family member A1): biochemical pActivity 4.65
- CAPN1 (calpain 1): biochemical pActivity 7.4
- CAPNS1 (calpain small subunit 1): biochemical pActivity 7.4
- CHRM1 (cholinergic receptor muscarinic 1): biochemical pActivity 7.85
- CTSB (cathepsin B): biochemical pActivity 7.62
- CTSL (cathepsin L): biochemical pActivity 9.46
- CYP2C9 (cytochrome P450 family 2 subfamily C member 9): biochemical pActivity 4.4
- CYP3A4 (cytochrome P450 family 3 subfamily A member 4): biochemical pActivity 5.2
- GMNN (geminin DNA replication inhibitor): biochemical pActivity 4.85
- LMNA (lamin A/C): biochemical pActivity 4.75
- NFKB1 (nuclear factor kappa B subunit 1): biochemical pActivity 5.75
- PMP22 (peripheral myelin protein 22): biochemical pActivity 4.97
- THRB (thyroid hormone receptor beta): biochemical pActivity 5.8

Compound: MDL-28170
